Set: dna repair complex
Species: Homo sapiens
Database: Harmonizome dataset COMPARTMENTS Curated Protein Localization Evidence Scores
Description: A protein complex involved in DNA repair processes including direct reversal, base excision repair, nucleotide excision repair, photoreactivation, bypass, double-strand break repair pathway, and mismatch repair pathway. (Gene Ontology, GO_1990391)
Set type: cellular component
Association: protein-cellular component associations by integrating evidence from manual literature curation
Measurement: association by literature curation

Genes (33):
- MSH2 (mutS homolog 2)
- ATP23 (ATP23 metallopeptidase and ATP synthase assembly factor homolog)
- XRCC4 (X-ray repair cross complementing 4)
- MSH6 (mutS homolog 6)
- XPC (XPC complex subunit, DNA damage recognition and repair factor)
- CETN2 (centrin 2)
- ERCC4 (ERCC excision repair 4, endonuclease catalytic subunit)
- RAD23B (RAD23 nucleotide excision repair protein B)
- PRKDC (protein kinase, DNA-activated, catalytic subunit)
- LIG4 (DNA ligase 4)
- MSH3 (mutS homolog 3)
- PMS2 (PMS1 homolog 2, mismatch repair system component)
- PMS1 (PMS1 homolog 1, mismatch repair system component)
- MLH1 (mutL homolog 1)
- XRCC5 (X-ray repair cross complementing 5)
- XRCC6 (X-ray repair cross complementing 6)
- CHRAC1 (chromatin accessibility complex subunit 1)
- ERCC8 (ERCC excision repair 8, CSA ubiquitin ligase complex subunit)
- POLD1 (DNA polymerase delta 1, catalytic subunit)
- ZSWIM7 (zinc finger SWIM-type containing 7)
- ERCC1 (ERCC excision repair 1, endonuclease non-catalytic subunit)
- SWSAP1 (SWIM-type zinc finger 7 associated protein 1)
- POLE3 (DNA polymerase epsilon 3, accessory subunit)
- NHEJ1 (non-homologous end joining factor 1)
- POLE (DNA polymerase epsilon, catalytic subunit)
- POLE2 (DNA polymerase epsilon 2, accessory subunit)
- POLE4 (DNA polymerase epsilon 4, accessory subunit)
- MLH3 (mutL homolog 3)
- PMS2P1 (PMS1 homolog 2, mismatch repair system component pseudogene 1)
- PMS2P10 (PMS1 homolog 2, mismatch repair system component pseudogene 10)
- PMS2P3 (PMS1 homolog 2, mismatch repair system component pseudogene 3)
- PMS2P5 (PMS1 homolog 2, mismatch repair system component pseudogene 5)
- DTX2P1-UPK3BP1-PMS2P11 (DTX2P1-UPK3BP1-PMS2P11 readthrough, transcribed pseudogene)
